Abducens Nerve Palsy
Homo sapiens, Harmonizome dataset DisGeNET Gene-Disease Associations

Link: https://www.disgenet.org/browser/0/1/0/C4551519
Set type: disease
Association: gene-disease associations curated from genetic association studies
Measurement: genetic association by data aggregation from genome-wide association and other genetic association studies

Genes (7):
MEN1, AIP, KCNMA1, CDH23, CCDC174, IRF2BPL, TRPV4
